# profilin binding

Organism: Saccharomyces cerevisiae S288C
Source: Gene Ontology annotations
Aspect: molecular function
Evidence codes: IDA direct assay; IEA electronic annotation; IMP mutant phenotype

Binding to profilin, an actin-binding protein that forms a complex with G-actin and prevents it from polymerizing to form F-actin.

Genes annotated directly (2):
- BNI1 (formin BNI1): enables, IDA PMID:12134165; IDA PMID:15923184; IMP PMID:15923184; IEA
- BNR1 (formin BNR1): enables, IDA PMID:15923184; IMP PMID:15923184; IEA

Identifier: GO:0005522
Parent terms: is a protein binding
